# dna replication preinitiation complex

Organism: Homo sapiens
Source: Harmonizome dataset COMPARTMENTS Text-mining Protein Localization Evidence Scores
Set type: cellular component
Association: protein-cellular component associations from automated text-mining of biomedical literature
Measurement: association by text-mining

A protein-DNA complex assembled at eukaryotic DNA replication origins immediately prior to the initiation of DNA replication. The preinitiation complex is formed by the assembly of additional proteins onto an existing prereplicative complex. In budding yeast, the additional proteins include Cdc45p, Sld2p, Sld3p, Dpb11p, DNA polymerases, and others; in fission yeast the GINS complex is present. (Gene Ontology, GO_0031261)

Genes (55):
CDC45, GINS4, MCM2, MCM7, CASK, WDHD1, MCM10, TICRR, BOLL, RECQL4, TOPBP1, MMUT, MCM4, CDT1, GINS2, CDC7, DHH, RNASEH2B, PCNA, CDC6, DBF4, TIPIN, MCM5, DERA, SLC17A5,
MCM6, LINS1, NCOA4, KLF11, UBIAD1, DLX1, ZNF384, ATAD5, NAA50, MRC1, FANCF, RNASEH1, CAPN10, CHEK1, MON1A, EPGN, E2F1, NPLOC4, CLSPN, FANCI, TENT4A, TIMELESS, DNA2, PRIM1, CA6,
MUS81, DNAH8, MCM3, SPG7, RPA2
